Organism: Rattus norvegicus
Source: Gene Ontology annotations
Aspect: biological process
Evidence codes: IEA electronic annotation; IMP mutant phenotype; ISO sequence orthology; ISS sequence or structural similarity

Genes annotated directly (6):
- Flt3lg (Fms related receptor tyrosine kinase 3 ligand): acts upstream of or within, ISO
- Gsk3b (glycogen synthase kinase 3 beta): involved in, IMP PMID:26722385
- Nmb (neuromedin B): involved in, ISO
- Nmbr (neuromedin B receptor): involved in, ISS; IEA; ISO
- Ocstamp (osteoclast stimulatory transmembrane protein): involved in, IEA; ISO
- Pth (parathyroid hormone): acts upstream of or within, ISO

GO term: positive regulation of osteoclast proliferation
Any process that increases the rate, frequency, or extent of the multiplication or reproduction of osteoclasts, resulting in the expansion of an osteoclast cell population.
Identifier: GO:0090290
Parent terms: is a positive regulation of leukocyte proliferation; is a regulation of osteoclast proliferation
Regulates: positively regulates osteoclast proliferation
